# Androgen insufficiency

Organism: Homo sapiens
Source: Human Phenotype Ontology gene annotations

Insufficient amount of androgenic activity.

Genes with this phenotype in their diseases (5):
- AR (androgen receptor): Non-syndromic posterior hypospadias (ORPHA:95706, occasional)
- LHB (luteinizing hormone subunit beta): hypogonadotropic hypogonadism 23 with or without anosmia (OMIM:228300)
- MAMLD1 (mastermind like domain containing 1): Non-syndromic posterior hypospadias (ORPHA:95706, occasional)
- PMFBP1 (polyamine modulated factor 1 binding protein 1): Male infertility due to acephalic spermatozoa (ORPHA:529970)
- SUN5 (Sad1 and UNC84 domain containing 5): Male infertility due to acephalic spermatozoa (ORPHA:529970)

Identifier: HP:0008226
Synonyms: Hypoandrogenism
Parent terms: is a Puberty and gonadal disorders
